GO term: fumigaclavine C biosynthetic process
Species: Aspergillus nidulans FGSC A4
Database: Gene Ontology annotations
Description: The chemical reactions and pathways resulting in the formation of fumigaclavine C, a fungal ergot alkaloid.
Identifier: GO:1900809
Synonyms: fumigaclavine C anabolism; fumigaclavine C biosynthesis; fumigaclavine C formation; fumigaclavine C synthesis
Parent terms: is a ergot alkaloid biosynthetic process
Aspect: biological process
Evidence codes: IMP mutant phenotype

Genes annotated directly (1):
- easC: acts upstream of or within, IMP PMID:21409592
